# sensorineural hearing loss

Organism: Homo sapiens
Source: Harmonizome dataset DISEASES Text-mining Gene-Disease Association Evidence Scores
Set type: disease
Association: gene-disease associations from automated text-mining of biomedical literature
Measurement: association by text-mining

OMIM mapping confirmed by DO. [LS]. (Human Disease Ontology, DOID_10003)

Genes (412):
GJB2 SLC26A4 GJB6 COCH GJB3 KCNQ4 MYO7A COL4A5 ATP6V1B1 SLC19A2 BSND ATP6V0A4 WFS1 UCN MYH9 USH2A USH1C TMC1 COL11A2P1 COL11A2 KCNJ10 OTOF RPS19 CDH23 TECTA
SLC52A3 PAX3 SOX10 GSDME POU3F4 COL4A4 ATOH1 SLC26A5 COL4A3 MYO6 KCNE1 ALMS1 PRPS1 POU4F3 EYA4 GATA3 FOXI1 STRC STRCP1 EDNRB MYO1C MITF NDP MRPS12 KCNJ16
SLC17A8 TECTB COL11A1 SALL1 USH1G BDNF CLCNKB TIMM8A CHD7 NTF3 KCNQ1 PCDH15 TMPRSS3 UBR1 MYO1E MYO15A CATSPER2 OTOG TSPEAR MYO1F ZNF57 NLRP3 CRLF1 MYH14 BARHL1
EDN3 DCANP1 NOTCH1 DGCR2 SLITRK6 SERGEF PTPRJ GJB4 ELP1 TMIE DNAH8 HSPA4 GIPC3 IL1RN CLDN14 CLCNKA GPSM2 COL9A1 PTPN11 PPBPP1 MYO1A TAF7L A1BG PAX2 ADGRV1
HAS1 AK2 PRKAR1A COX19 SLC52A1 SERAC1 DIAPH1 COL2A1 ATP2B2 HYLS1 COL4A6 ZAN PJVK WHRN TMC2 DSPP TMEM164 GRHL2 PTPRQ QSOX2 GJA1 SLC12A2 NEUROG1 TPRN POLG
CEP250 SNAI2 BCAP31 SUN1 TMPRSS4 OPA3 CHST15 KCNJ1 TIMM9 NXT2 RTL9 LOXHD1 FGFR3 TBX4 HOXA1 NF2 NEUROD1 CLPP IARS2 SLC4A1 HSD17B4 GSK3B ZNF664 TPO NBEAL1
BEGAIN POLR1C COX10 MYO3A MIR96 OSGIN2 HMX2 TBL1Y OPA1 PEX19 CISD2 SLC4A11 CTBP2 SLC29A3 CYB5B ACTG1 IGF1 APPL1 FGF17 AMMECR1 OTX1 PEX6 CRYL1 TIMM8B PDP1
MYH15 IP6K1 TUFM MAP2K2 CLPX LRP2 MTHFR SLC26A2 COQ6 KPTN ZFHX4 FGF3 VSX1 F5 ALG12 RNASEH2B MKLN1 GFI1 LHX3 ODF2 RAB33A ESPN GUCY2F MPO FLRT3
SOX2 SLC12A3 LGI2 SLC26A3 FSHB TBX2 MYO9A COX17 GJB5 URI1 TAOK1 LIG3 UBE3B PSMC3IP TIMM22 ARID1B INSC NFRKB IP6K2 MPZ CHCHD4 TLR10 IL17RD F2 TPCN2
BTD LRRTM1 KCNE5 GUCA2B CHSY1 CDH19 ATP11A CALB1 IGLV6-57 IGBP1 COX15 GLA DHH KLF10 BCS1L INS PLCE1 AHSA1 EYA1 GJB1 NOG SCO2 DLX5 LORICRIN PRTN3
PTER ABHD12 ADAMTS15 CDIP1 MAP2K1 BMPER TRMU MECOM RAB40AL LHFPL5 TBC1D24 PCARE CACNA1F NES CIB2 PROKR2 MIR183 FGF12 BTK COX11 SLC7A5 MYCL PRDM5 FHL2 BAZ1B
UBIAD1 HS6ST1 FTL FTH1 CAMK2B GJC3 LTO1 EYA2 HARS1 ERCC2 TG MYO5B FGF13 TBX1 JUN PPFIA1 KCNJ12 VPS13B SUCLA2 SPRR1B TNFRSF1B TK2 ERCC5 DCAF17 CKMT1A
EFTUD2 LHX1 MYH2 SALL2 NOP56 PVALB PPY SEM1 SOX8 IARS1 TTPA SERPINB4 DLX6 SLC12A1 CD151 IGFALS SLC17A7 FOXF2 C19orf12 CKMT1B HMGA2 CA2 PROK2 PDSS1 EMG1
COL1A1 GYG1 GDNF RBM10 SIX1 CDKN1C VPS33B HMX1 CDK5RAP2 CLDN10 SLC19A3 RP2 CIB1 CD79A FZD10 CELF2 HES5 CLRN1 NSMF PGRMC1 ACSL4 COQ2 TBX22 EGR2 AQP5
GZMK CALM3 CALM2 CRMP1 NR1D1 CD226 ZNF469 CHN1 SCO1 CALM1 POU2F1 KCNG1 PRKCH CALB2 MAPK8 GAB1 GFI1B FZD9 RET COL9A3 PDE8B DENND2B FOLR1 SHANK2 NID1
SUCLG1 ZBTB32 TNF COL1A2 TRPV4 XPC CTBS PRPS2 XPA BBS10 JAG1 ITGB3 CNTN4 S1PR5 CHD4 ADGRL4 P2RX2 FOXC1 SPRY4 ESRRB EHMT1 TCF21 ATP12A ATP4A CTTN
AGAP2 MYOF GYPC NARS1 DCX TNFRSF11B S100A12 MMP23B TXN SULT2B1 MEF2D NDRG1
